# autophagosome

Organism: Drosophila melanogaster
Source: FlyBase phenotype annotations (phenotypic class, or the anatomical structure affected)

Genes whose perturbation gives this phenotype (57):
- Acn (Acinus): Acn<S641A.S731A.Tag:MYC> PMID:25332163; Acn<S641D.S731D.Tag:MYC> PMID:25332163; Acn<D527A.Tag:MYC> PMID:25332163
- AP-1-2beta (Adaptor Protein complex 1/2, beta subunit): AP-1-2β<JF02963> PMID:26924690
- AP-2alpha (Adaptor Protein complex 2, alpha subunit): AP-2α<HMS00653> PMID:26924690
- Arl8 (ADP ribosylation factor-like 8): Arl8<e00336> (increased number, third instar larval stage) PMID:30590083
- Atg1 (Autophagy-related 1): Atg1<EP3348> (conditional) PMID:17347671; Atg1<Δ3D> (nutrition conditional) PMID:24265594; Atg1<Δ3D> PMID:24265594; 1 more
- Atg14 (Autophagy-related 14): Atg14<d13> (somatic clone, third instar larval stage) PMID:27559127
- Atg17 (Autophagy-related 17): Atg17<4G7> (third instar larval stage) PMID:23819996; Atg17<MI01469> PMID:23819996; Atg17<3F5> (third instar larval stage) PMID:23819996
- Atg2 (Autophagy-related 2): Atg2<JF02786> PMID:24265594
- Atg6 (Autophagy-related 6): Atg6<1> PMID:23406899
- atl (atlastin): atl<C350R> (third instar larval stage) PMID:33177972; atl<R192Q> (third instar larval stage) PMID:33177972; atl<R214C> (third instar larval stage) PMID:33177972; 1 more
- aux (auxilin): aux<G257E> (adult stage, increased number, somatic clone) PMID:37428930; aux<I670K> (adult stage, increased number, somatic clone) PMID:37428930
- cac (cacophony): cac<J> (somatic clone) PMID:25811491; cac<F> (somatic clone) PMID:25811491
- Chc (Clathrin heavy chain): Chc<unspecified> (somatic clone) PMID:26924690
- Cpsf5 (Cleavage and polyadenylation specific factor 5): Cpsf5<H11> (larval stage, somatic clone, conditional) PMID:29606597
- Cpsf6 (Cleavage and polyadenylation specific factor 6): Cpsf6<091> (larval stage, somatic clone, conditional) PMID:29606597
- Ctns (Cystinosin): Ctns<KO> (cell autonomous, decreased number, larval stage, somatic clone, calorie restriction conditional) PMID:35175796
- Dcp-1 (Death caspase-1): Dcp-1<02132> PMID:25332163
- EndoB (Endophilin B): EndoB<4> (decreased number, larval stage, nutrition conditional) PMID:34933093; EndoB<4> (decreased number, pupal stage) PMID:34933093
- fab1 (fab1 kinase): fab1<21> (somatic clone, increased number) PMID:25811491
- Fer2 (48 related 2): Fer2<MB09480> (adult stage) PMID:29529025
- foxo (forkhead box, sub-group O): foxo<Δ94> (adult stage) PMID:29529025
- ft (fat): ft<8> (progressive, somatic clone) PMID:21278706
- Gyf (Gigyf): Gyf<MI00455> PMID:26086452
- ifc (infertile crescent): ifc<KO> (adult stage, somatic clone) PMID:28507162
- Lrrk (Leucine-rich repeat kinase): Lrrk<e03680> (third instar larval stage, nutrition conditional) PMID:27720484; Lrrk<e03680> (increased number) PMID:34030727
- lt (light): lt<LL07138> (increased number) PMID:31194677
- Nil (Nilkantha): Nil<1> (increased number, third instar larval stage) PMID:35037620
- Pi3K59F (Phosphatidylinositol 3-kinase 59F): Pi3K59F<Δm22> (conditional, somatic clone) PMID:18474623; Pi3K59F<Δm22> (somatic clone) PMID:18474623
- Rab2 (Rab2): Rab2<d42> (larval stage) PMID:28483915; Rab2<Δ1> (third instar larval stage) PMID:29940804
- Rab3-GAP (Rab3 GTPase activating protein): Rab3-GAP<MI11001> (third instar larval stage) PMID:32248620
- Rab7 (Rab7): Rab7<d1> (third instar larval stage) PMID:27559127
- Rack1 (Receptor of activated protein kinase C 1): Rack1<1.8> PMID:22562043
- Recs1 (Recs1): Recs1<MI08483> (decreased number, larval stage, calorie restriction conditional) PMID:34767445
- Rel (Relish): Rel<E38> (adult stage, conditional) PMID:29934091
- RpS23 (Ribosomal protein S23): RpS23<R67K> (increased number, larval stage) PMID:33495632
- Sap-r (Saposin-related): Sap-r<2.2> (larval stage) PMID:28389479; Sap-r<2.2> (adult stage) PMID:28389479
- sav (salvador): sav<3> (progressive, somatic clone) PMID:21278706
- scrib (scribble): scrib<1> (increased number, larval stage, somatic clone) PMID:37924514
- SH3PX1 (SH3 and PX domain containing 1): SH3PX1<d1> (adult stage, somatic clone) PMID:31006650
- shi (shibire): shi<XFRT1> (somatic clone) PMID:26924690; shi<XFRT2> (somatic clone, calorie restriction conditional) PMID:26924690
- Sms (Spermine synthase): Sms<e00382> (adult stage) PMID:29097652
- Snap29 (Synaptosomal-associated protein 29kDa): Snap29<B6-21> (somatic clone) PMID:25551675
- Sting (sting): Sting<EY06491> (adult stage, conditional) PMID:29934091
- Tom40 (Translocase of outer membrane 40): Tom40<CRISPR> (early third instar larval stage, somatic clone) PMID:29909722
- TP53INP (Tumor protein p53 inducible nuclear protein): TP53INP<GD5124> PMID:20010805
- Trpml (Transient receptor potential cation channel, mucolipin): Trpml<1> PMID:22863314
- ttm50 (tiny tim 50): ttm50<CRISPR> (early third instar larval stage, somatic clone) PMID:29909722
- Ubqn (Ubiquilin): Ubqn<1> (somatic clone, third instar larval stage) PMID:30804504; Ubqn<1> (adult stage, somatic clone) PMID:30804504
- Vamp7 (Vesicle-associated membrane protein 7): Vamp7<G7738> (somatic clone, increased number) PMID:25811491
- Vha100-1 (Vacuolar H[+] ATPase 100kD subunit 1): Vha100-1<2> (somatic clone, increased number) PMID:25811491
- Vps11 (Vacuolar protein sorting 11): Vps11<LL06553> (increased number) PMID:31194677; Vps11<LL06553> (increased number, wandering third instar larval stage, nutrition conditional) PMID:24554766
- Vps15 (Vacuolar protein sorting 15): Vps15<3> (somatic clone) PMID:18474623
- Vps16A (Vacuolar protein sorting 16A): Vps16A<d32> (increased number) PMID:31194677; Vps16A<FUD> (increased number, wandering third instar larval stage, nutrition conditional) PMID:24554766
- Vps28 (Vacuolar protein sorting 28): Vps28<k16503> (conditional, somatic clone) PMID:18474623
- w (white): w<1118> (increased number) PMID:31862863
- wash (washout): wash<Δ185> (third instar larval stage, nutrition conditional) PMID:27884932; wash<Δ185> (third instar larval stage) PMID:27884932
- wcy (wacky): wcy<A> (adult stage, somatic clone) PMID:26812014; wcy<C> (adult stage, somatic clone) PMID:26812014; wcy<A> (somatic clone, third instar larval stage, calorie restriction conditional) PMID:26812014; 2 more
